Phagocyte Bactericidal Dysfunction
Homo sapiens, Harmonizome dataset DisGeNET Gene-Disease Associations

A primary immunodeficiency disease where phagocytes have a diminished ability to fight bacterial infection. (Human Disease Ontology, DOID_3262)

Link: https://www.disgenet.org/browser/0/1/0/C0031306
Set type: disease
Association: gene-disease associations curated from genetic association studies
Measurement: genetic association by data aggregation from genome-wide association and other genetic association studies

Genes (7):
DECR1 G6PD GABPA NFE2L2 NOX1 NOX4 TGFB1
